# Recurrent respiratory papillomatosis

Organism: Homo sapiens
Source: Enrichr library Rare Diseases GeneRIF ARCHS4 Predictions
Set type: genes associated with a disease
Resource: https://www.ncbi.nlm.nih.gov/gene/about-generif

Genes (200):
ABTB1, ADAM8, ADCY7, ADGRE5, AKNA, ALOX5, ANXA11, AOAH, APBB1IP, APOBR, ARAP1, ARHGAP25, ARHGAP27, ARHGAP30, ARHGAP4, ARHGAP45, ARHGAP9, ARHGEF1, ARPC1B, ARRB2, BCL3, BTN3A1, CARD11, CCDC88B, CD37,
CD4, CD40, CD48, CD53, CDC42SE1, CORO1A, CORO7, COTL1, CSF2RB, CSK, CTDSP1, CTSS, CYBA, CYBC1, CYTH1, CYTH4, DENND1C, DOCK2, DOK3, DPEP2, EFHD2, EHBP1L1, EHD1, ELF4, ELL,
EML3, FERMT3, FGD3, FGR, FMNL1, FNBP1, GAK, GBP2, GMIP, GNAI2, GPSM3, GRK2, GRK6, GRN, HCK, HCLS1, HELZ2, HLA-A, HLA-B, HLA-C, HLA-DMB, HLA-DPA1, HLA-DPB1, HLA-DRB1, HLA-DRB3,
HLA-E, ICAM3, IL10RA, IL16, IL4R, IRF1, IRF5, IRF7, IRF9, ISG20, ITGAL, ITGAM, ITGAX, JAK3, KLF13, LAPTM5, LCP1, LCP2, LGALS9, LILRB1, LILRB2, LILRB3, LITAF, LRCH4, LRP10,
LRRC25, LSP1, LYN, MAN2B1, MGAT1, MOB3A, MVP, MX2, MYD88, MYO1F, MYO1G, MYO9B, NADK, NBEAL2, NCF1, NCF1B, NCF1C, NCF2, NCF4, NCKAP1L, NFAM1, NFKB2, NFKBIE, NINJ1, NLRC5,
NOD2, OAS1, OAS2, OGFR, OSCAR, PARP10, PARP12, PARVG, PIK3CD, PIK3R5, PILRA, PLCB2, PLEKHO1, PLEKHO2, PPM1M, PPP1R18, PRKCD, PRMT2IP, PSD4, PSTPIP1, PTAFR, PTK2B, PTPN6, RAC2, RAPGEF1,
RASAL3, RASSF5, RELB, RGS14, RHOG, RIN3, RNF166, RNF19B, RPS6KA1, RUNX3, SASH3, SBNO2, SECTM1, SELPLG, SH3BP1, SHKBP1, SIPA1, SLC15A3, SMAP2, SPI1, SQOR, STAT6, STX11, STXBP2, SUN2,
TAP1, TCIRG1, TFEB, TGFB1, THEMIS2, TMC6, TMC8, TMEM127, TNFRSF14, TNFRSF1B, TNIP1, TRAF1, TRAPPC14, TRIM25, TYK2, TYMP, UBALD2, UNC13D, UNC93B1, VASP, VSIR, WAS, WIPF1, XXBAC-BPG246D15.9, ZDHHC18
